# RP11-303E16.2

Organism: Homo sapiens
Source: miEAA, NPInter mature

microRNAs (5):
hsa-miR-138-2-3p hsa-miR-106a-3p hsa-miR-1224-3p hsa-miR-219a-5p hsa-miR-520f-3p
